Organism: Homo sapiens
Source: CellMarker 2.0
Tissue: Colon
Condition: normal

Marker genes (2):
- WNT4 (Wnt family member 4): experiment (PMID 34286847)
- C7 (complement C7): experiment (PMID 34286847)

Cell type: Fibroblast, Colon
Cell Ontology: CL:0000057
Papers: Transcriptome-Wide Association Study for Inflammatory Bowel Disease Reveals Novel Candidate Susceptibility Genes in Specific Colon Subsites and Tissue Categories. Journal of Crohn's & colitis 2021 (PMID 34286847)
